Organism: Homo sapiens
Source: Harmonizome dataset COSMIC Cell Line Gene CNV Profiles
Set type: cell line
Association: gene-cell line associations by copy number variation of gene across cell lines
Measurement: copy number variation by microarray

High copy number (27):
MIOS, RPA3, GLCCI1, COL28A1, PHF14, ICA1, NXPH1, COXFA4, SCIN, ARL4A, ETV1, VWDE, TMEM106B, THSD7A, PER3P1, DGKB, APOOL, KLHL4, SATL1, UBE2DNL, CPXCR1, HDX, POF1B, DACH2, ZNF711,
CHM, SDK1

Low copy number (5):
- FBLN7 (fibulin 7)
- FAF1 (Fas associated factor 1)
- CDKN2C (cyclin dependent kinase inhibitor 2C)
- OR51A4 (olfactory receptor family 51 subfamily A member 4)
- CNTNAP3B (contactin associated protein family member 3B)

Set: U251
Human glioma cell line. Morphology: glial; Species: human; Tumor: glioma. (BRENDA Tissue and Enzyme Source Ontology, BTO_0002035)
